Organism: Homo sapiens
Source: ChEA3 tissue library, retina
Content: genes co-expressed with the factor in samples of this tissue

Co-expressed genes (300):
NUDT15 TMA16 ABCB10 NOP58 DYRK3 MCMBP ABCE1 LRR1 RFC3 GTPBP4 UBE2T MIX23 OTUD6B POP1 CHAC2 METAP1 SERBP1 NUDCD1 NOLC1 SLC35G2 CENPQ PRPF40A UTP11 CENPU PAK1IP1
MAGOHB SFXN1 SLC25A15 TFAM MAIP1 MZT1 CCNE2 METAP2 DHFR GGCT PUM3 TFB1M CENPS GNL3 C1orf74 CENPH OIP5 DBF4 RAD23B DSCC1 PDCD11 YARS2 CIP2A H2AZ1 TFB2M
MAD2L1 RAD51AP1 UCHL3 PAICS NOC3L CDC123 POLE3 HSPA14 FAM216A TMEM243 MASTL NUFIP1 DUS4L MRPL19 HAUS6 ABRAXAS2 SFR1 TMEM70 EEF1AKMT2 KNSTRN SKA3 CCDC59 SSB PBK RRP15
MCM4 SAAL1 AGPAT5 PRPF4 CHUK SUPV3L1 RNASEH1 CACYBP CNOT9 TRMT10C MND1 BEND3P1 CWC27 CASP6 LTV1 CENPW GLUD1P3 DCUN1D5 GTF2H3 SHLD3 SMIM15 TEX30 DUSP12 IPO7 CCDC18
NCAPG WDR43 TAF1D KIF20B C10orf88 NAA50 ARMC1 ALDH18A1 CKAP2 MED30 CCT6A2P NDC1 NUP107 EBPL AFG2B GLRX3 PCID2 GPN1 SYNCRIP BZW1 COA6 E2F3 CDCA4 TRIM59 ADSS2
LYAR CCT2 TRIT1 RUVBL1 LBR WDHD1 NEIL3 TWNK PARPBP RPP40 FUBP3 RUMY3 GGH LSM5 C4orf46 LRRC40 USP13 PTGES3 DNA2 PHF19 INTS13 TOE1 PPAT TFDP1 SNRNP48
DDX21 IPO5 WDR75 AGPS EXOSC9 ZKSCAN8P1 MRPL32 DPY30 DTL CRIPT RPAP3 TRIAP1 RP4-756H11.5 CMC1 TRUB1 RFXAP TSN TBC1D4 TRMT10A PRIM1 WDR53 DERA CDC25A COQ2 RAD18
RP11-29H23.5 CDK1 CHEK1 IGF2BP3 SRP72 COQ3 NPM1 RUMY1 FASTKD3 ATRIP RHOQP1 GMNN CALM2P2 SAPCD2 DNAJC9 NAA15 RPE CCNA2 CDC23 RP3-468K18.6 FANCG NOP14 GAR1 RUMY4 PRPS1P2
SKIC3 WDR36 RHNO1 RACGAP1 TPRKB MBLAC2 GATC ILF2 MTREX TAF5 RP11-80H18.3 SPRTN ADK GLRX2 CDKN3 RP11-366M4.11 SLC45A3 WEE1 SMC4 RP11-424C20.2 UTP15 HMGA2 EXO1 ISY1 FJX1
HSPE1-MOB4 TAF1A DCK MRPS31P4 DUT DLGAP5 RPL7L1 TRMT61B G3BP1 DEK FBXO5 RASSF1 DNAAF10 PLK4 NUF2 MCM10 SGO1 MARS2 PUS7 RP11-381E24.1 ZDHHC20 DYNLT2B TAF13 PAQR3 LSM6
CCNJL RP3-461F17.3 MXD3 BUB1B EXOSC8 SNRPF DDX50 CTD-2021K4.1 MSTO2P GTF2H2C_2 OCLM DDX12P DNAAF2 PNPT1 CCT6A NSL1 IFT25 TAF5L NEMP1 CPOX PPID MRPL9 RPP38 BPNT1 DNAJC25-GNG10
SLC22A4 CENPA OR7E38P KIF14 RIOK1 EIF2S1 ZNF511 ACTG1P20 SF3A3 PDIA3P1 POLE2 DDIAS MTMR6 RFC4 MIS18BP1 XRCC4 VKORC1L1 MRPS16 PDSS1 RFC5 CENPK BAZ1A EDRF1 POLR1F ATG5

Transcription factor: PCGF6 (polycomb group ring finger 6)
